metatropic dysplasia
Homo sapiens, DISEASES (Jensen lab), knowledge channel; confidence from 1 to 5

A spondyloepimetaphyseal dysplasia characterized by short limbs with limitation and enlargement of joints, usually severe and progressive kyphoscoliosis, severe platyspondyly, and severe metaphyseal enlargement that has material basis in heterozygous mutation in the TRPV4 gene on chromosome 12q24.11.

Identifier: DOID:0111514
Synonyms: metatrophic dysplasia; metatropic dwarfism; metatropic dysplasia 1; metatropic dysplasia type 1
Parent terms: is a autosomal dominant disease; is a spondyloepimetaphyseal dysplasia; is a Dwarfism

Genes annotated directly (1):
- TRPV4 (transient receptor potential cation channel subfamily V member 4): confidence 5, MedlinePlus
